Organism: Homo sapiens
Source: Harmonizome dataset COMPARTMENTS Experimental Protein Localization Evidence Scores
Set type: cellular component
Association: protein-cellular component associations by integrating evidence from experimental studies
Measurement: association by data aggregation

Genes (1149):
RRP1, NOLC1, RRP1B, KRI1, TMPO, NOP58, TPR, UTP6, DDX21, EBNA1BP2, CFAP97, TCOF1, NSRP1, KRR1, BCLAF1, PCSK7, SLC35F4, RIMKLA, MPHOSPH10, DCXR, RIF1, CTSB, EMD, IP6K1, NFKBIE,
ZNF519, NDE1, USP36, UBTF, PCM1, TUT4, BMS1, NUP153, RAB29, USF3, WDR3, NOP14, CDHR3, NOP53, DKC1, SYNE2, RSL1D1, ODF2L, NOP2, PUM3, ZSCAN1, SUPT20H, CCDC59, LMNB1, SPATA32,
PDCD11, CFAP95, EXOSC9, NOC2L, IFI16, SUN2, NIFK, NOP56, C10orf95, EIF3F, POLR1F, TTF1, ACAP2, TBL3, POLR1A, CCDC86, EXOC4, ANKRD40, MRM2, RAD51, INTS4, SURF2, SURF6, CCDC136, KDM5D,
ETV4, BRF2, RRP15, GINM1, RNF6, GTPBP4, PCGF5, RPUSD3, MKI67, DNTTIP2, TNFAIP1, ARHGAP11A, ZNF800, C8orf48, BKGD, CRBN, SRFBP1, GNL2, PALB2, NSMAF, BPGM, NPM1, BYSL, ZNF507, HMGXB3,
ZCCHC7, FNBP1, PLPP4, AKAP4, NUCLEOLIN, ACTL9, SYNJ2, SUB1, SMARCA4, MEOX1, POLR2F, OSCP1, CDKN2A, XRN2, POLR1G, FMR1NB, DDX18, RESF1, LRRC71, TOR1AIP1, ACTL6B, PES1, FSAF1, NUP35, KRT80,
CCDC137, CC2D1A, BRIX1, KNOP1, CPS1, AAAS, PHACTR2, ERGIC2, PTPN18, LYAR, LRRC23, CCDC175, EVI2B, PIMREG, TP53I3, BRIP1, TTC28, TTC27, MCL1, SORBS1, FKBP14, FKBP15, FBXO11, CCDC71, STEEP1,
MAP1S, DKK1, ILF3, NDEL1, DYNC1I2, LAMB3, MPHOSPH8, MPHOSPH6, MGA, RSRC2, CDC42EP3, OPTN, REG1A, REG1B, OSR1, SERPINB1, FAM76B, KLHDC4, HDDC2, HFE, ZNF213, RIN2, ZNF415, ACTN2, ACTN1,
ACTN4, EZR, GPR157, RDM1, KLHL18, CAPS2, ADIPOR2, MARK3, EFCAB13, EFCAB14, WDR12, WDR18, FAM204A, APEH, KCTD17, CHMP6, EEIG2, AGPS, NSD2, ANAPC5, PSMD10, PSMD13, RTF2, LEUTX, EXOSC10,
MOB2, NHSL3, ZFHX4, TRIM3, NUP62, SIPA1, NLE1, CYTH1, TAF4B, AEN, MRPS9, H1-2, SOS1, CAB39, RYK, YBX1, IDI1, UBXN11, FANCG, CTSV, AFF4, PWP2, PWP1, PHF20, RPAIN,
PNO1, RPAP2, USP6NL, RPL7A, PROS1, TXN2, AGAP2, LRRC7, RRP8, PPID, PPIB, CAMSAP1, TPPP3, KBTBD7, KBTBD2, RBM28, ARL2, TSR2, DCTN3, DCTN6, SPTY2D1, ABCB8, ZNF276, ZNF275, MKNK2,
LRP4, MAP2, CAMLG, EXOC3-AS1, SGF29, CCDC106, NTMT2, KDM2A, WDCP, C2orf42, FOXM1, CDCA8, ZNF593, SSB, THYN1, SLC75A1, EPGN, PTDSS2, EPCAM, KLK10, MRPL17, RNF125, GPN3, DDX24, ZCCHC10,
FBH1, FBXW10B, PHF3, MRI1, CCDC77, HELQ, TEKT2, MS4A8, ZNF140, ZNF146, LIAT1, NUP155, ZC3HC1, ZNF428, SFR1, DAB2, ANKFN1, COQ5, CLDND1, PHF6, PHF2, RABAC1, C2CD4B, RPS26, RPS23,
ATRX, C22orf46P, CAGE1, KIF3B, KIF3C, DIAPH3, TRIM52, HSD17B1, TNFRSF21, GNL3L, MRPS15, MRPS14, TMEM131L, PFKL, CTTNBP2NL, PAGE1, CKAP5, BCL2L1, FAM193B, SLAIN2, PHAF1, SRP54, SPATA2, GTF3C1, GAR1,
SIGIRR, AHCTF1, KXD1, ABTB1, CIPC, FOXJ2, TMEM205, MPND, EEF1D, RPL8, RPL9, RPL4, RPL5, RPL3, FEN1, UGT8, ZNF622, ACVR1, OARD1, ZSCAN16, C5orf22, MKRN1, MKRN2, C1orf159, VPS25,
MRPS18C, EDF1, SUPT16H, SCML2, SCML1, PCNX4, METRN, RNFT1, ZNF787, SMIM20, GLOD4, GCH1, CNKSR3, TBC1D19, TBC1D13, MXI1, OTUD7A, KIF9, GPBP1, PRSS8, PXMP4, BTNL8, TYMSOS, S100A13, SYNE1,
BMAL1, HEATR5B, MYBBP1A, EFCAB7, PSMD1, KDM7A, TRAPPC11, ATP2C1, CERS5, CERS2, MAN1A2, ZFAND2B, MALT1, AHDC1, EDN1, STON2, UTP3, ZC3H14, RNF111, DHX9, XPC, PHLDA2, SMAD7, ERICH1, TCEA1,
CUEDC2, RFX7, CDC5L, NSUN5, BRDT, VILL, ATOSA, ATOSB, CFAP36, AKIRIN1, SCAF11, UBFD1, KIAA1549, LRRC40, LRRC47, FNDC9, PALM3, LLGL1, NANP, SPG11, MARCKS, TMEM109, COIL, CCM2, TMCC1,
TFAP2C, RREB1, THAP12, VAX1, PYCARD, VCF1, MIX23, NUFIP1, ALAS1, CDCA7L, APBA2, MRPL40, ACADVL, MRPS23, ATP5PD, DTWD1, SPATS2L, SIPA1L3, TRDMT1, C11orf68, MTCL2, KRTAP25-1, PBXIP1, NAV3, LIG1,
TMEM187, PDCD7, RIOX2, ARFGEF2, ZNF670, WDR74, ZFP64, CALML5, PPDPF, DNAJC28, UTP11, RAP1GAP2, ABHD3, AKAP11, USO1, MRTO4, PPCS, PSPC1, TBC1D20, WDFY3, ANKRD37, AK9, TBCA, TULP3, INCENP,
SKP2, PRRX1, PARN, SLC7A5, IPO9, IPO5, STOX1, FADS3, CMPK1, CEP70, DLG3, GREB1L, PELO, ARMCX6, PAFAH1B2, STARD13, CERCAM, MMP9, NGDN, USP37, BLTP3A, TNRC18, FSTL5, MSTO1, ZBTB1,
AKR1A1, CASC3, TMX4, TMX1, PUM2, APOL6, DDX10, CEP170, ZBED5, SCAND3, GALNT11, TICAM1, CECR2, ARL6IP6, RCC1, DGAT1, SYTL3, MSL3, DNAJB2, EVC, PTPN6, AGPAT4, UBR3, NCKAP5, TEX35,
SMG6, GRWD1, GSTO2, GSTO1, KRABD3, KIF18B, EIF3L, EIF3A, NOL11, BARD1, DNAJB9, INPP5J, HOMEZ, ANXA1, ANXA5, CPT2, OSER1, SLC19A2, MED12L, NXF1, KCTD6, SLC38A10, ESF1, ALG14, RIOK1,
IL33, DDX52, DDX50, DDX51, DDX55, DNAH5, HSD17B10, CKAP2L, IL18BP, BPTF, CDC14B, SS18L2, ZNF404, ZNF407, DPH6, DCAF13, DCAF10, PAPSS1, TXN, C2CD2L, SGMS1, AFG2B, ZNF397, POPDC3, SPIN4,
DDAH1, CRELD1, GALNT6, KIF1B, ABHD18, POFUT1, SNX16, SNX15, NRG2, PSAT1, STAG2, STN1, EEF1B2, BRAP, IQSEC1, XPO1, XPO6, SLIT2, MED8, MDN1, AMPD3, UTP18, TET1, RUSF1, PITX1,
AXIN1, CSTB, SUCO, SMARCB1, GPRC5B, RCN2, ZNF484, ZNF487, TRAF6, POLR1B, ELL3, DHRS4, EN1, MAP3K9, TOP2A, FGF5, CMSS1, IDH3G, DGKH, FLOT2, ARID5A, MEAK7, CENPT, MIF4GD, TRIB3,
DHX37, NDUFB4, ANKRD45, KANSL3, POFUT4, DNHD1, C12orf43, NOPCHAP1, PRDM1, NBEAL1, FTSJ3, MYL5, VPS50, CLEC16A, PBDC1, MAP2K5, BORA, ETV6, FAM169A, THSD4, RETREG3, ZC3H15, BEGAIN, ATG4A, DPYSL2,
CFLAR, LARP4B, RAC1, DNAJA2, MRPL23, MYO10, SLC39A10, RASSF4, CHD3, CHD2, CAPG, PRDM10, PSTK, NOVA1, PPP1R7, ACAT2, TPCN2, ERC1, CDK12, MMP24, B3GNT5, CSKMT, LBX2, GET3, METTL25B,
C1D, SMDT1, RNF8, RNF5, RAPGEFL1, LEMD2, LARP4, CDKN1B, PELP1, S100A3, S100A2, URB2, COPZ1, RPS3A, TBC1D22B, TMEM143, KIF2B, ENSA, CCDC38, CCDC34, PLK1, PLK4, MAGED2, ATP8B2, ZBTB33,
ZBTB37, TRIM41, PFDN1, PFDN2, MON2, HMGN5, HMGN2, ZNF354A, BMAL2, NOC4L, CSNK1D, EHBP1L1, SMIM8, SREBF2, ZNF320, SLC28A3, GPR183, DIMT1, RPS6KA2, SPNS1, ACTL7A, HEXD, CA13, PPP2R3A, KIAA0930,
RABGAP1L, COX10, TUB, TOR1A, CHCHD1, PNKP, NLRP10, ZSCAN25, WDR55, MACIR, TACC2, RPL26L1, RPL34, ATF3, ANKS6, SENP1, BHLHE40, GFPT1, ECHDC3, SLC2A13, TRA2A, DNTTIP1, IRS1, GCKR, NAA10,
UBE2T, HAUS7, SDCBP, RBM3, COA4, VRK1, CRYL1, CORO1C, SIRT2, SIRT7, SNAP25, CCT5, STAG3, SWI5, LBR, TSEN15, SNX7, SNX5, MED12, MED16, HMGA1, SLC30A5, RPL13A, RPP38, TCHHL1,
RPP30, DENND5B, PROCA1, NOL8, NOL6, OLIG2, LCORL, SLC16A3, SLBP, HIF1A, ABCF3, ABCF2, PJA1, PRKAB1, LRCH1, LRCH2, ZNF106, PEX14, FAM174C, C19orf25, DCUN1D5, RPS19BP1, CCDC149, CCDC148, MT-ATP8,
FAM3A, OSBPL3, ERMP1, CCBE1, ATPAF1, LARS2, ZNF75A, GSKIP, TIAM2, ATG10, FRMD8, GSTM3, CCDC61, OTULINL, ANKEF1, PDZD8, ZBTB41, ZBTB43, TREX1, MRPL53, ATXN2, EEFSEC, NIBAN2, PDRG1, NCF2,
OSGIN2, IRAK4, TNKS, PDLIM5, PPFIA3, KPNB1, IER5, BUD23, ATXN7L2, CATSPERQ, LSM7, CPNE3, ZNF668, ZNF669, OSBP, MCEE, PDIA5, FIRRM, TSG101, ATE1, CXXC5, HOMER2, THAP6, THAP7, TXNDC9,
TXNDC2, PRMT7, PRMT5, DHX57, NUP50, TMEM120B, ADM, KALRN, N4BP1, HEATR3, HEATR1, DYRK1A, MTDH, H1-10, SDR9C7, FIGNL1, DUS3L, CUTC, TRO, TSPOAP1, POM121C, ARFGAP2, NPM3, NEK1, VWA5B2,
PUS7L, BNIP2, USP28, C1orf50, NUAK1, NUAK2, ZBTB5, ZBTB4, GLCCI1, MED21, MED27, SEPTIN5, SEPTIN7, SEPTIN2, PARP2, ZCCHC9, ZCCHC2, ARID3A, RAE1, NELL2, BTN3A3, ZNF749, GCLC, ATP6V1F, DTL,
ZNF16, RRN3, P3H1, CYB5R1, BCAR1, LURAP1L, CD2, NUSAP1, BAZ1B, ABCC8, ABCC4, GOLGA3, PTMS, RCOR3, SLFN13, CAMK4, MCM10, SIX1, RETSAT, EIF2B4, EIF2B5, FAM32A, MYBL1, NDRG4, SRSF5,
SRSF9, ZNF329, TIMCC, PIGO, PIGR, TMA7, CRY1, MLH1, PHRF1, DNAJC8, DNAJC6, DNAJC2, RNF157, CDK5RAP3, ANGPT4, TAOK2, SERGEF, SHC1, SMPDL3A, RRP36, ATP9A, SNRPA, DDX49, DDX47, DDX46,
ELAVL1, LSM14B, HINT3, ARFGAP1, RMC1, IFI27L2, FEZ2, ATP6AP2, RBBP9, RBBP8, RBM34, RBBP5, TENT4A, THUMPD3, MLLT1, TMEM97, RPS11, RNASEH1, DMP1, KCNC4, TLE1, TFPT, LTBP1, CRAT, LRWD1,
REXO2, REXO4, STAR, TRIM68, WASL, INO80E, INO80C, DAO, LRP12, ZSWIM1, HMCN1, UTP23, FAR2, SH3PXD2B, MRPL4, MRPL3, TMA16, ULBP3, RBMX2, POLR2G, SUMO1, MIB1, ING1, PRSS12, UBLCP1,
MTMR4, TACSTD2, DEPDC1, DEPDC7, STXBP1, ICE2, RPL13, RPL18, RPL19, RB1CC1, TIFA, TSPO, PODXL, A2M, TRMT6, TRMT5, CREB3L4, IWS1, TIMM13, RNMT, CCDC127, CCDC125, STK24, DTYMK, KDM4A,
CRACR2A, MIS18BP1, NOP16, CDS1, GSS, ATP2B1, NFATC3, NUB1, GLI3, ORC1, CHLSN, RECQL5, GON7, NLK, PPM1E, PPM1B, SANBR, SOCS7, EOGT, STPG1, PGRMC2, PGRMC1, CMAS, SAMD15, ARHGAP10,
STARD7, ZNF124, ARFIP2, DNAL4, TERB2, TOX4, METTL1, METTL5, ZNF687, NCAPD2, CCDC88C, SMC6, LTV1, TXNRD1, IQGAP3, MBIP, COL13A1, INTS14, ANAPC11, MYC, TRMT1L, SPC24, MRPS31, HSPA12B, SNUPN,
FRMD4B, PRPF38A, GATA3, TAF13, TEX264, VSIG4, CYB5D2, BCO2, DTD1, AATF, ABHD14B, LY6K, XKR4, HJURP, ARMC9, TTK, DAP3, SRPK2, RPN1, DMAC2, TMEM42, SEPHS2, SNAPIN, RPL26, RPL21,
ACSL5, AP1AR, NEURL4, ZMYM2, ZMYM4, LPIN1, SLC1A3, RSPH4A, LSM3, STX17, STX16, HS1BP3, BCAM, RBL2, SP110, ACTA2, HTRA2, CRAMP1, SPRY3, QTGAL, VGLL3, CADM4, VGLL4, PHF12, PRRC2C,
CDV3, GRAMD2A, ZNF521, PIM1, GORAB, FKBP5, YAP1, TGDS, YIPF6, SAPCD2, RRS1, RPL10A, LINGO2, NIN, STAT1, BMPR1B, ALDOC, ZNF71, ZNF76, ZNF77, FZR1, NOM1, NFIB, NFIC

Gene list: nuclear part
Any constituent part of the nucleus, a membrane-bounded organelle of eukaryotic cells in which chromosomes are housed and replicated. (Gene Ontology, GO_0044428)
